carbon-sulfur lyase activity
Caenorhabditis elegans, Gene Ontology annotations

Catalysis of the elimination of hydrogen sulfide or substituted H2S.

Identifier: GO:0016846
Synonyms: carbon-sulphur lyase activity
Parent terms: is a lyase activity
Child terms with annotated genes: cystathionine gamma-lyase activity (2); holocytochrome-c synthase activity (1); selenocysteine lyase activity (1); L-3-cyanoalanine synthase activity (1)
Aspect: molecular function
Evidence codes: IBA biological aspect of ancestor; IEA electronic annotation

Genes annotated directly (2):
- cbl-1 (cystathionine gamma-lyase;plant cystathionine gamma-synthase): enables, IBA
- F25B4.8 (CENP-V/GFA domain-containing protein): enables, IEA

Further genes annotated to more specific terms (5):
- cth-2 (Putative cystathionine gamma-lyase 2)
- scly-1 (Selenocysteine lyase)
- cth-1 (cystathionine gamma-lyase)
- cchl-1 (putative holocytochrome-c-type synthase)
- cysl-2 (Bifunctional L-3-cyanoalanine synthase/cysteine synthase)
